Organism: Homo sapiens
Source: Enrichr library Rummagene signatures
Set type: gene sets mined from supplementary tables of open-access papers
Resource: https://rummagene.com/

Labelled down (247):
ABHD3, ACTR6, ADAD2, ADIG, AGFG2, ALG14, AMDHD2, ANKRD1, ANKRD13C, APLF, ARHGAP42, ARX, ASGR2, ASPHD1, ATG9A, ATP6V0D1, ATP6V1A, ATXN10, B3GALT4, BCO2, C1QL4, C2CD2, CBX6, CCDC90B, CCL22,
CD163, CD48, CDC14B, CDC14C, CEACAM21, CENPM, CEP152, CEP85L, CIPC, CITED4, CLIC1, CLSTN2, COQ10B, COX7B2, CPLANE2, CPNE5, CRACDL, CREG2, CWC22, CYB5D2, CYP4F11, CYP4F12, CYP4F2, DCAF13, DCPH1,
DCTN3, DDX59, DNAAF5, DPCD, DRC7, DSE, EIF3J, ELOVL5, EPDR1, EXD1, EXTL3, FAM171B, FAM47A, FAM47B, FAM47C, FAM47DP, FOXRED2, FRMPD2, FRMPD2B, FTH1P19, FTHL17, GABARAPL1, GABARAPL3, GDAP2, GFOD2,
GIGYF1, GKN2, GLRA3, GOLGA1, GOLPH3L, GON7, GPHA2, GRAP2, GRIK3, GRWD1, GSPT2, GSX2, H1-10, HACL1, HDDC3, HSD3B7, HSPBP1, ICE2, IFT172, IK, IL17B, INTS2, ITPKC, JDP2, JMJD8,
KANK4, KAT6A, KATNAL2, KCNC2, KCNK7, KCNK9, KCNQ4, KCTD14, KHK, KLHL26, LCE1B, LCE1C, LCE1E, LSM2, LY6H, LY6K, MAF1, MAGEB6, MAGEB6B, MAGI3, MB, MEX3A, MICALL1, MIER3, MOAP1,
MPHOSPH8, MRPL48, MSTO1, MTARC2, MTMR3, MTX1, NAA35, NAGPA, NALF2, NCEH1, NDUFS7, NGRN, NIBAN2, NOP9, NTPCR, OPA3, OR52E4, OR8I2, OSER1, OSTN, OTUB1, OXR1, PCDHB4, PDCD1LG2, PEDS1,
PEDS1-UBE2V1, POLE2, POLR1A, POPDC2, POT1, POU2F2, POU4F1, PRAM1, PRIM2, PRR30, PRRG1, PSPH, QRICH2, RAB1B, RAB1C, RBM43, RBP1, RHOT1, RHOV, RILPL1, RIPOR1, RMND5B, RNF151, RNF168, RNF208,
RNMT, RPRD1B, RS1, S100A8, SAXO1, SBF2, SDE2, SEC22A, SEPTIN5, SGIP1, SH2B1, SKIC2, SLAMF6, SLC13A4, SLC16A12, SLC22A23, SLC22A5, SLC29A3, SLC38A7, SLC49A3, SLC67A2, SNX29, SNX29P2, SOX11, SPATA21,
SPHK1, SPRR3, SRP72, STBD1, STIMATE, SULT1B1, SYP, TAB2, TAF12, TBC1D10A, TENT4B, TFPT, TGFBR1, TGIF1, TIMM9, TLCD1, TMEM17, TMEM170A, TMEM215, TMEM39A, TMEM74B, TNRC6A, TNS4, TSLIG1, TSPAN14,
TTC16, TTYH3, UBE2L6, UGT3A1, UGT3A2, USH1G, USP40, UTP20, VAX2, VPS33B, VTN, WDR86, WNK1, XYLT2, YIPF1, ZCCHC2, ZDHHC4, ZFP1, ZNF267, ZNF836, ZNF841, ZNRD2

Gene list: PMC3372477-pone.0038097.s004.xlsx-Sheet1-Down Hits
Study: PMC3372477
